# abnormal ST segment duration

Organism: Mus musculus
Source: Mouse Genome Informatics, Mammalian Phenotype annotations of single-gene genotypes

anomaly in the length of time between the end of S-wave and the beginning of T-wave; reflects the amount of time the ventricles remain electrically depolarized

Genes whose perturbation gives this phenotype (6):
- Abcc9 (ATP-binding cassette, sub-family C member 9): Abcc9<tm1Cfb>/Abcc9<tm1Cfb> PMID:12122112
- Atg5 (autophagy related 5): Atg5<tm1Nmz>/Atg5<tm1Nmz> PMID:15525940
- Kcnip2 (Kv channel-interacting protein 2): Kcnip2<tm1Krc>/Kcnip2<tm1Krc> PMID:11747815
- Nkx2-5 (NK2 homeobox 5): Nkx2-5<tm2.1Mwc>/Nkx2-5<+> PMID:28352650
- Th (tyrosine hydroxylase): Th<tm1Tna>/Th<tm1Tna> PMID:7592982
- Vegfa (vascular endothelial growth factor A): Vegfa<tm1Pec>/Vegfa<tm1Pec> PMID:10229225

Further genes annotated to more specific terms (31):
- Awat1 (acyl-CoA wax alcohol acyltransferase 1)
- Btnl4 (butyrophilin-like 4)
- Cap2 (cyclase associated actin cytoskeleton regulatory protein 2)
- Carf (calcium response factor)
- Cldn19 (claudin 19)
- Dnajc5b (DnaJ heat shock protein family (Hsp40) member C5 beta)
- Ebf2 (early B cell factor 2)
- Esrrg (estrogen-related receptor gamma)
- Fbn2 (fibrillin 2)
- Flywch2 (FLYWCH family member 2)
- Fsd2 (fibronectin type III and SPRY domain containing 2)
- Gatm (glycine amidinotransferase (L-arginine:glycine amidinotransferase))
- Gnb2 (guanine nucleotide binding protein (G protein), beta 2)
- Iah1 (isoamyl acetate-hydrolyzing esterase 1 homolog)
- Igfbp3 (insulin-like growth factor binding protein 3)
- Klhl29 (kelch-like 29)
- Laptm4a (lysosomal-associated protein transmembrane 4A)
- Nadsyn1 (NAD synthetase 1)
- Pcdh18 (protocadherin 18)
- Pitx3 (paired-like homeodomain transcription factor 3)
- Ppp2r5c (protein phosphatase 2, regulatory subunit B', gamma)
- Rnf10 (ring finger protein 10)
- Rrad (Ras-related associated with diabetes)
- Rwdd3 (RWD domain containing 3)
- Scarb1 (scavenger receptor class B, member 1)
- Sh3tc1 (SH3 domain and tetratricopeptide repeats 1)
- Sorbs2 (sorbin and SH3 domain containing 2)
- Tmem256 (transmembrane protein 256)
- Vsig8 (V-set and immunoglobulin domain containing 8)
- Wbp1l (WW domain binding protein 1 like)
- Zfp395 (zinc finger protein 395)

Identifier: MP:0003897
Synonyms: abnormal ST interval duration
Parent terms: is a abnormal ST segment
Child terms with annotated genes: prolonged ST segment (16); shortened ST segment (16)
